# geleophysic dysplasia 3

Organism: Homo sapiens
Source: Alliance of Genome Resources disease annotations
Evidence codes: IAGP association of genotype and phenotype

A geleophysic dysplasia that has material basis in heterozygous mutation in the LTBP3 gene on chromosome 11q13.1.

Associated genes (1):
- LTBP3 (latent transforming growth factor beta binding protein 3): implicated, IAGP

Identifier: DOID:0111727
Synonyms: GPHYSD3
Parent terms: is a autosomal dominant disease; is a geleophysic dysplasia
